DNAJB11 (Homo sapiens): relations recorded in curated interaction databases

DNAJB11 interacts with ACE2 (BioGRID) [PMID 36584595]; ACP1 (BioGRID) [PMID 33957083]; ACP2 (BioGRID) [PMID 22939629]; ACP3 (BioGRID) [PMID 28675297]; ADA (BioGRID) [PMID 33957083]; ADI1 (BioGRID) [PMID 33957083]; ADRB2 (BioGRID) [PMID 23798571]; AGO1 (BioGRID) [PMID 24778252]; AGO4 (IntAct/BioGRID) [PMID 19167051]; AHCY (IntAct) [PMID 28877994]; AIFM1 (BioGRID) [PMID 35831314]; AKAP1 (BioGRID) [PMID 34079125]; ALK (IntAct/BioGRID) [PMID 35384245]; ALS2 (BioGRID) [PMID 33961781]; ANKZF1 (IntAct/BioGRID) [PMID 21900206]; ANPEP (BioGRID) [PMID 34709727]; ANXA4 (BioGRID) [PMID 22939629]; APOBEC1 (BioGRID/HPRD) [PMID 11584023]; ARHGAP39 (BioGRID) [PMID 32203420]; ARHGEF10 (BioGRID) [PMID 32203420]; ASXL1 (BioGRID) [PMID 32683582]; ATG16L1 (BioGRID) [PMID 30196744]; ATP5PD (BioGRID) [PMID 33957083]; ATP5PO (BioGRID) [PMID 33957083]; AXL (IntAct/BioGRID) [PMID 35384245].
DNAJB11 interacts with BAG2 (BioGRID) [PMID 33957083]; BAG5 (BioGRID) [PMID 33957083]; BAG6 (IntAct/BioGRID/HPRD) [PMID 16169070, 21900206]; BAP1 (BioGRID) [PMID 35446349]; BCAP31 (BioGRID) [PMID 33957083]; BCL2L14 (IntAct/BioGRID) [PMID 30833792]; BORA (IntAct/BioGRID) [PMID 26186194, 28514442, 33961781]; BRAF (IntAct/BioGRID) [PMID 27034005, 31980649]; BRCA1 (BioGRID) [PMID 34591612]; BRD1 (BioGRID) [PMID 31753913]; BRD7 (BioGRID) [PMID 30940648]; BSG (BioGRID) [PMID 34709727]; CALR (BioGRID) [PMID 33957083]; CALR3 (BioGRID) [PMID 34079125]; CALU (BioGRID) [PMID 33957083, 34079125]; CANX (BioGRID) [PMID 33957083, 35271311]; CAPZA1 (BioGRID) [PMID 35831314]; CAPZB (BioGRID) [PMID 35271311, 35831314]; CARM1 (BioGRID) [PMID 35831314]; CCDC6 (BioGRID) [PMID 35384245]; CCNF (BioGRID) [PMID 36114006]; CCT8 (BioGRID) [PMID 35831314]; CD74 (IntAct/BioGRID) [PMID 30833792]; CDC42EP1 (BioGRID) [PMID 33961781]; CDHR4 (BioGRID) [PMID 33961781].
DNAJB11 interacts with CEP70 (IntAct/BioGRID) [PMID 21900206]; CFTR (IntAct) [PMID 36012204]; CKAP4 (BioGRID) [PMID 33957083]; CLCC1 (BioGRID) [PMID 33957083]; CLEC16A (BioGRID) [PMID 36538041]; CLEC4D (BioGRID) [PMID 34709727]; CLEC4E (BioGRID) [PMID 34709727]; CLPTM1L (BioGRID) [PMID 33957083]; COASY (BioGRID) [PMID 33957083]; COL14A1 (BioGRID) [PMID 33957083]; COL1A1 (IntAct) [PMID 26848503]; COL4A2 (BioGRID) [PMID 33957083]; COL6A1 (IntAct/BioGRID) [PMID 21900206]; COLEC10 (HPRD) [PMID 16236267]; COLGALT1 (BioGRID) [PMID 33957083]; CORO1C (BioGRID) [PMID 22863883]; CRELD2 (IntAct) [PMID 21900206]; CRMP1 (IntAct/BioGRID) [PMID 21900206]; CTSB (BioGRID) [PMID 34709727]; CTSL (BioGRID) [PMID 34709727]; CTSS (BioGRID) [PMID 34709727]; CTTN (IntAct) [PMID 28877994]; CUL2 (BioGRID) [PMID 35831314]; CUL3 (IntAct/BioGRID) [PMID 21145461, 35563538]; CUL7 (BioGRID) [PMID 24711643].
DNAJB11 interacts with CYCS (BioGRID) [PMID 30021884]; CYLD (BioGRID) [PMID 27591049]; DDAH2 (IntAct/BioGRID) [PMID 21900206]; DDOST (BioGRID) [PMID 33957083]; DDR2 (IntAct/BioGRID) [PMID 35384245]; DDX42 (IntAct/BioGRID) [PMID 30021884]; DDX5 (BioGRID) [PMID 35831314]; DNAJB12 (BioGRID) [PMID 33957083]; DNAJC10 (BioGRID) [PMID 33957083]; DNAJC13 (IntAct/BioGRID) [PMID 21900206]; DNAJC3 (BioGRID) [PMID 33957083, 35831314]; DNAJC30 (BioGRID) [PMID 33957083]; DNAJC8 (BioGRID) [PMID 35831314]; DNASE2 (BioGRID) [PMID 22939629]; DOK2 (IntAct/BioGRID) [PMID 17353931]; DPP4 (BioGRID) [PMID 34709727]; DRAP1 (IntAct/BioGRID) [PMID 21900206]; DTX3L (BioGRID) [PMID 30021884]; DYRK1A (BioGRID) [PMID 30773093]; ECH1 (BioGRID) [PMID 22939629, 33957083]; EDEM1 (BioGRID) [PMID 32423001, 33671632]; EGFR (IntAct/BioGRID) [PMID 24189400, 24797263, 35384245]; EGLN3 (BioGRID) [PMID 26972000]; EIF3D (IntAct/BioGRID) [PMID 21900206]; EIF4H (BioGRID) [PMID 33957083].
DNAJB11 interacts with ELAVL1 (BioGRID) [PMID 19322201]; ELP1 (BioGRID) [PMID 18303054]; EMC1 (BioGRID) [PMID 33957083]; EMC2 (BioGRID) [PMID 33957083]; EMC7 (BioGRID) [PMID 33957083]; EMD (BioGRID) [PMID 33957083]; EPHA1 (IntAct/BioGRID) [PMID 35384245]; EPHA10 (IntAct/BioGRID) [PMID 35384245]; EPHA8 (IntAct/BioGRID) [PMID 35384245]; EPHB6 (IntAct/BioGRID) [PMID 35384245]; EPHX1 (BioGRID) [PMID 22939629]; ERAP2 (BioGRID) [PMID 33957083]; ERBB2 (IntAct/BioGRID) [PMID 35384245]; ERBB3 (IntAct/BioGRID) [PMID 24189400, 35384245]; ERN2 (IntAct/BioGRID) [PMID 32707033]; ERO1A (BioGRID) [PMID 33957083]; ERP29 (BioGRID) [PMID 33957083]; ESR1 (IntAct/BioGRID) [PMID 21182205, 23403292]; EZH2 (IntAct/BioGRID) [PMID 21900206]; FAF1 (IntAct/BioGRID) [PMID 21900206]; FAM20C (BioGRID) [PMID 32149426]; FAS (BioGRID) [PMID 34917906]; FASN (BioGRID) [PMID 35831314]; FBXO6 (BioGRID) [PMID 22268729]; FGFR4 (IntAct/BioGRID) [PMID 35384245].
DNAJB11 interacts with FKBP10 (BioGRID) [PMID 33957083]; FLNA (BioGRID) [PMID 35831314]; FLT4 (IntAct/BioGRID) [PMID 35384245]; FMR1 (IntAct) [PMID 31413325]; FURIN (BioGRID) [PMID 34709727]; GABRA1 (BioGRID) [PMID 36030824]; GANAB (BioGRID) [PMID 33957083]; GJB1 (BioGRID) [PMID 30737405]; GPX7 (BioGRID) [PMID 23123197]; GRAMD1A (BioGRID) [PMID 33957083]; GRB2 (IntAct/BioGRID) [PMID 18230642, 18624398]; GSR (BioGRID) [PMID 33957083]; GSTM3 (BioGRID) [PMID 33957083]; GTF2I (BioGRID) [PMID 35831314]; GTSE1 (IntAct/BioGRID) [PMID 26496610]; HDAC11 (IntAct/BioGRID) [PMID 23752268]; HDAC5 (BioGRID) [PMID 21081666]; HEXIM1 (BioGRID) [PMID 29845934]; HNF4A (BIND) [PMID 14988562]; HNRNPK (BioGRID) [PMID 35831314]; HSP90B1 (BioGRID) [PMID 33957083]; HSPA1A (BioGRID/HPRD) [PMID 11584023]; HSPA1B (BioGRID/HPRD) [PMID 11584023]; HSPA1L (BioGRID) [PMID 33957083]; HSPA5 (IntAct/BioGRID) [PMID 18923428, 20335166, 21217698, 24189400, 26085089, 26186194 and 4 more].
DNAJB11 interacts with HSPA6 (BioGRID) [PMID 33957083]; HSPA7 (BioGRID) [PMID 11584023]; HSPA8 (BioGRID) [PMID 11584023, 26344197]; HSPD1 (BioGRID) [PMID 35831314]; HTN3 (IntAct/BioGRID) [PMID 32296183]; HYOU1 (BioGRID) [PMID 26344197, 33957083]; IFI16 (BioGRID) [PMID 31665637]; IGF1R (IntAct/BioGRID) [PMID 35384245]; IKBIP (BioGRID) [PMID 33957083]; ILK (IntAct/BioGRID) [PMID 25852190]; IMPDH2 (BioGRID) [PMID 35831314]; INS (BioGRID) [PMID 32457219]; INSR (IntAct/BioGRID) [PMID 35384245]; INSRR (IntAct/BioGRID) [PMID 35384245]; IPO5 (BioGRID) [PMID 35831314]; IRF7 (IntAct/BioGRID) [PMID 30833792]; ITFG1 (BioGRID) [PMID 25437307]; ITSN1 (BioGRID) [PMID 32203420]; KCTD21 (IntAct/BioGRID) [PMID 26186194, 28514442, 33961781]; KDF1 (BioGRID) [PMID 32239614]; KIAA1549 (BioGRID) [PMID 27034005, 31980649]; KIF14 (BioGRID) [PMID 31586073]; KIF5B (BioGRID) [PMID 35831314]; KLC1 (BioGRID) [PMID 35831314]; LAMC1 (BioGRID) [PMID 33957083].
DNAJB11 interacts with LAMP1 (IntAct/BioGRID) [PMID 29568061]; LMAN1 (BioGRID) [PMID 33957083]; LONP1 (BioGRID) [PMID 35831314]; LOXL2 (BioGRID) [PMID 31409639]; LRPAP1 (BioGRID) [PMID 33957083]; LRRC59 (BioGRID) [PMID 34079125]; LTK (IntAct/BioGRID) [PMID 35384245]; MAGT1 (BioGRID) [PMID 33957083]; MAN2B1 (BioGRID) [PMID 22939629]; MAP2K3 (IntAct/BioGRID) [PMID 31980649]; MAPT (IntAct) [PMID 35063084]; MAT2B (BioGRID) [PMID 35831314]; MCM7 (BioGRID) [PMID 33961781]; MCMBP (BioGRID) [PMID 35831314]; MET (IntAct/BioGRID) [PMID 35384245]; METTL14 (BioGRID) [PMID 36597993]; METTL23 (BioGRID) [PMID 23349634]; MIA3 (BioGRID) [PMID 33957083]; MMS19 (BioGRID) [PMID 22678362]; MOGS (BioGRID) [PMID 33957083]; MUSK (IntAct/BioGRID) [PMID 35384245]; MYC (IntAct/BioGRID) [PMID 21150319, 29467282, 35013218]; MYCN (BioGRID) [PMID 35013218]; NADK2 (BioGRID) [PMID 22939629]; NAPA (IntAct/BioGRID) [PMID 28877994, 35831314].
DNAJB11 interacts with NAPG (IntAct) [PMID 28877994]; NDUFV1 (BioGRID) [PMID 22939629]; NOMO2 (BioGRID) [PMID 33957083]; NR3C1 (BioGRID) [PMID 31182584]; NRP1 (BioGRID) [PMID 34709727]; NTRK1 (BioGRID) [PMID 25921289]; NTRK3 (IntAct/BioGRID) [PMID 35384245]; NUBPL (IntAct/BioGRID) [PMID 26186194, 28514442, 33961781]; NUCB2 (BioGRID) [PMID 33957083]; NUF2 (BioGRID) [PMID 35831314]; NUMA1 (BioGRID) [PMID 35831314]; NUP210 (BioGRID) [PMID 33957083]; OASL (IntAct/BioGRID) [PMID 30833792]; OS9 (BioGRID) [PMID 23097496]; P3H1 (BioGRID) [PMID 33957083]; P4HA1 (BioGRID) [PMID 33957083]; P4HB (BioGRID) [PMID 33957083]; PABPC4 (BioGRID) [PMID 35831314]; PARK7 (BioGRID) [PMID 33957083]; PARS2 (BioGRID) [PMID 33961781]; PAXIP1 (BioGRID) [PMID 22990118]; PCM1 (BioGRID) [PMID 35384245]; PCSK9 (BioGRID) [PMID 23085658]; PDGFRB (IntAct/BioGRID) [PMID 35384245]; PDIA3 (BioGRID) [PMID 33957083].
DNAJB11 interacts with PDIA4 (BioGRID) [PMID 33957083, 34079125]; PDIA5 (BioGRID) [PMID 33957083]; PDIA6 (BioGRID) [PMID 33957083]; PELO (BioGRID) [PMID 33961781]; PFDN2 (BioGRID) [PMID 35831314]; PHGDH (IntAct) [PMID 28877994]; PLD3 (BioGRID) [PMID 33957083]; PLEKHA4 (BioGRID) [PMID 31091453]; PLEKHA7 (IntAct) [PMID 28877994]; PLOD1 (BioGRID) [PMID 33957083]; PLOD2 (BioGRID) [PMID 33957083]; PLOD3 (BioGRID) [PMID 33957083]; PNP (BioGRID) [PMID 22939629]; POT1 (BioGRID) [PMID 20811636]; PPIB (BioGRID) [PMID 33957083]; PPT1 (BioGRID) [PMID 26217791]; PRDX3 (BioGRID) [PMID 35831314]; PRDX4 (BioGRID) [PMID 33957083]; PRKAR2A (BioGRID) [PMID 35831314]; PRKCSH (BioGRID) [PMID 33957083]; PRKN (BioGRID) [PMID 35256949]; PRMT3 (BioGRID) [PMID 35831314]; PRPF19 (BioGRID) [PMID 35831314]; PRR36 (IntAct/BioGRID) [PMID 30021884]; PSEN1 (IntAct/BioGRID) [PMID 25959826].
DNAJB11 interacts with PSMC3 (BioGRID) [PMID 35831314]; PTN (IntAct/BioGRID/HPRD) [PMID 16169070, 21900206]; PTP4A3 (IntAct) [PMID 17353931]; PTPN1 (BioGRID) [PMID 35831314]; PTPN11 (IntAct) [PMID 35384245]; PTPN14 (IntAct) [PMID 22898364]; PTPN21 (BioGRID) [PMID 27432908]; PTPRH (BioGRID) [PMID 28675297]; PTPRN (IntAct/BioGRID) [PMID 27880917]; PTPRO (IntAct/BioGRID) [PMID 27432908, 28330616, 28675297]; PTPRU (BioGRID) [PMID 28675297]; RALA (IntAct/BioGRID) [PMID 30021884]; RBM39 (BioGRID) [PMID 28302793]; RCN1 (BioGRID) [PMID 33957083]; RET (IntAct/BioGRID) [PMID 35384245]; RIN3 (IntAct/BioGRID) [PMID 32552912]; RIPK4 (IntAct/BioGRID) [PMID 26972000]; RNF128 (BioGRID) [PMID 32614325]; RNF40 (BioGRID) [PMID 35831314]; RNF8 (BioGRID) [PMID 35831895]; ROCK2 (IntAct/BioGRID) [PMID 26186194, 28514442, 33961781, 35831314]; ROR2 (IntAct/BioGRID) [PMID 35384245]; ROS1 (IntAct/BioGRID) [PMID 35384245]; RPN1 (IntAct/BioGRID) [PMID 28877994, 33957083]; RPRD1B (IntAct) [PMID 28877994].
DNAJB11 interacts with RPSA (IntAct) [PMID 28877994]; RRBP1 (IntAct) [PMID 28877994]; RRM1 (BioGRID) [PMID 22939629]; RSPRY1 (IntAct) [PMID 28877994]; RUNX1 (BioGRID) [PMID 28533407]; RYBP (IntAct) [PMID 34316702]; SAFB (IntAct) [PMID 28877994]; SCCPDH (IntAct/BioGRID) [PMID 26186194, 28514442, 33961781]; SDC3 (BioGRID) [PMID 28675297]; SDC4 (IntAct) [PMID 28877994]; SDF2 (IntAct/BioGRID) [PMID 26186194, 28514442, 33957083, 33961781]; SDF2L1 (IntAct/BioGRID) [PMID 26186194, 28514442, 33957083, 33961781]; SDHA (IntAct/BioGRID) [PMID 29128334]; SEC13 (IntAct) [PMID 28877994]; SEC23A (IntAct/BioGRID) [PMID 28877994, 35831314]; SEC23B (IntAct) [PMID 28877994]; SEC24C (IntAct/BioGRID) [PMID 28877994, 33957083]; SEC61B (BioGRID) [PMID 34079125]; SEC63 (BioGRID) [PMID 33957083]; SECTM1 (IntAct/BioGRID) [PMID 30833792]; SEH1L (IntAct) [PMID 28877994]; SEMA6B (BioGRID) [PMID 33961781]; SEMA7A (IntAct) [PMID 28877994]; SEPHS1 (IntAct) [PMID 28877994]; SEPTIN2 (IntAct) [PMID 28877994].
DNAJB11 interacts with SEPTIN7 (IntAct) [PMID 28877994]; SERPINH1 (IntAct) [PMID 28877994]; SET (IntAct) [PMID 28877994]; SETD1A (IntAct) [PMID 28877994]; SF1 (IntAct) [PMID 28877994]; SFPQ (IntAct) [PMID 28877994]; SGF29 (IntAct) [PMID 28877994]; SGTA (IntAct) [PMID 28877994]; SH3GL1 (IntAct) [PMID 28877994]; SH3KBP1 (IntAct) [PMID 28877994]; SHKBP1 (IntAct) [PMID 28877994]; SIL1 (IntAct) [PMID 31258504]; SIMC1 (IntAct/BioGRID) [PMID 21900206, 26186194, 28514442, 33961781]; SIPA1L3 (IntAct) [PMID 28877994]; SLBP (IntAct) [PMID 28877994]; SLC15A3 (IntAct/BioGRID) [PMID 30833792]; SLC16A11 (IntAct) [PMID 28666119]; SLC25A30 (IntAct/BioGRID) [PMID 26186194, 28514442, 33961781]; SMN1 (IntAct) [PMID 28877994]; SMN2 (IntAct) [PMID 28877994]; SMOC1 (BioGRID) [PMID 22863883]; SMTN (IntAct) [PMID 28877994]; SNRNP70 (IntAct) [PMID 28877994]; SNW1 (IntAct) [PMID 28877994]; SNX1 (BioGRID) [PMID 35271311].
DNAJB11 interacts with SNX2 (BioGRID) [PMID 35271311]; SNX5 (IntAct/BioGRID) [PMID 21900206, 35271311]; SNX9 (IntAct) [PMID 28877994]; SORBS1 (IntAct) [PMID 28877994]; SORBS2 (IntAct) [PMID 28877994]; SPINT1 (IntAct) [PMID 28877994]; SPRED1 (IntAct/BioGRID) [PMID 21900206]; SPRTN (BioGRID) [PMID 33567341]; SPTAN1 (IntAct) [PMID 28877994]; SPTBN1 (IntAct) [PMID 28877994]; SQSTM1 (IntAct) [PMID 28877994]; SRC (IntAct) [PMID 28877994]; SRRM2 (IntAct) [PMID 28877994]; SRRT (IntAct) [PMID 28877994]; SSB (BioGRID) [PMID 35831314]; SSR1 (IntAct) [PMID 28877994]; STOML2 (IntAct) [PMID 28877994]; STON2 (IntAct) [PMID 28877994]; STT3B (BioGRID) [PMID 33957083]; STUB1 (BioGRID) [PMID 33957083]; SYNE3 (BioGRID) [PMID 34079125]; TAP2 (BioGRID) [PMID 35961308]; TCP10L2 (BioGRID) [PMID 33961781]; TCTN1 (IntAct/BioGRID) [PMID 26638075]; TCTN2 (IntAct/BioGRID) [PMID 26638075].
DNAJB11 interacts with TCTN3 (IntAct/BioGRID) [PMID 26638075]; TERF2 (BioGRID) [PMID 20811636]; TFRC (BioGRID) [PMID 34709727]; TGOLN2 (BioGRID) [PMID 35696571]; TMED10 (BioGRID) [PMID 33957083]; TMEM106B (BioGRID) [PMID 33545068]; TMEM231 (BioGRID) [PMID 33957083]; TMPO (BioGRID) [PMID 28902428]; TMPRSS11B (BioGRID) [PMID 34709727]; TMPRSS2 (BioGRID) [PMID 34709727]; TMPRSS4 (BioGRID) [PMID 34709727]; TMTC3 (BioGRID) [PMID 33957083]; TMX1 (BioGRID) [PMID 33957083]; TOR1AIP1 (BioGRID) [PMID 33957083]; TPT1 (BioGRID) [PMID 28846114]; TRIM11 (BioGRID) [PMID 34767673]; TRIM28 (BioGRID) [PMID 35831314]; TRIM67 (BioGRID) [PMID 36215168]; TTC13 (BioGRID) [PMID 33957083]; TUBA1A (IntAct/BioGRID) [PMID 26186194, 27291054, 28514442, 29568061, 33961781]; TUBA4A (IntAct/BioGRID) [PMID 26186194, 28514442, 33961781]; TUBB3 (IntAct) [PMID 27291054]; TUBB8 (IntAct/BioGRID) [PMID 26186194, 28514442, 33961781]; TUBG1 (IntAct/BioGRID) [PMID 26496610]; TXNDC5 (BioGRID) [PMID 33957083].
DNAJB11 interacts with TYRO3 (IntAct/BioGRID) [PMID 35384245]; UBQLN4 (IntAct/BioGRID) [PMID 21900206]; UBR1 (IntAct/BioGRID/HPRD) [PMID 16169070, 21900206]; UBXN1 (BioGRID) [PMID 22939629]; UGGT1 (BioGRID) [PMID 33957083]; UGGT2 (BioGRID) [PMID 33957083]; UPF1 (BioGRID) [PMID 35831314]; VAPA (BioGRID) [PMID 34079125]; VCP (BioGRID) [PMID 23443559]; VIRMA (BioGRID) [PMID 29507755]; WDR5 (BioGRID) [PMID 33022573]; WTAP (IntAct/BioGRID) [PMID 29507755]; ZNF462 (IntAct/BioGRID) [PMID 27705803]; ZNG1C (IntAct/BioGRID) [PMID 26186194, 28514442, 33961781]; ZNRF4 (BioGRID) [PMID 32614325]; ZRANB1 (BioGRID) [PMID 35944360]; ZZZ3 (IntAct/BioGRID) [PMID 21900206].